Transcription factor: SPIB (Spi-B transcription factor)
Species: Homo sapiens
Database: ChEA3 tissue library, muscle
Content: genes co-expressed with the factor in samples of this tissue

Co-expressed genes (300):
SPN, NANOG, MRPS17P1, MORN3, PLPP2, CFAP74, IL12RB1, CAPS, C2orf92, HINFP, ZNF674, HCAR1, SPIRE2, CYP4F8, SLC35E3, SGK3, TSLIG3C, ZNF169, ZNF713, ZBTB8B, RP11-586D19.1, ZNF506, LRRC74B, ZNF101, ZNF70,
SH2D3A, CA5A, FUT2, LY9, HAMP, VWA5B1, ZNF440, PPP5D1P, CATSPER2, TSPAN10, RP11-58E21.1, RP11-111M22.2, CYP1A2, ZNF665, LAT2, SCLY, C15orf40, GABPB2, CLN3, NPFFR1, LRRC57, CCL22, ZNF554, SEC14L6, HYKK,
TCF23, CHST12, ZNF383, DISP2, CASP10, CATSPERG, ZNF891, TMEM192, KIR3DX1, CRX, C2orf81, KIF6, SLC4A5, ZNF774, ZC3H12D, PEX26, ZNF430, RPS6KA5, PIGL, ZNF429, MEIOC, NLRP12, NWD1, MTO1, ZNF483,
PTPN7, NCMAP, FAM221A, ZNF26, RP5-1000K24.2, ANKS4B, MYCBPAP, CTCFL, MCF2L2, SACK1F, CDC20B, YWHAQP5, UGT1A1, AC110926.4, DNAAF1, FAM227A, IZUMO1, CFAP221, SPP2, LINC02898, ZNF793, SCART1, SAG, IKZF3, RP11-307A17.2,
SSTR2, BCAS4, CCR4, BORCS8, ZNF347, MOGAT3, CTB-134H23.3, PAAF1, PDZD7, P2RX5-TAX1BP3, METTL2B, COL28A1, FBXO27, GRM6, ZBTB25, NR5A2, CTRC, RP11-47I22.4, ACBD7, ZNF431, SLC27A5, ONECUT3, TAF8, GPR82, MYO15A,
CFAP97D1, RP11-551L14.4, SFXN2, SLFN12L, CCDC198, LYPD5, AC073333.1, LINC02210, PKD1L2, KLRK1, SLC52A1, TMEM236, SMG1P7, CNR2, MACROD2, ACKR2, ZNF7, LAIR1, ZNF527, OR7D2, HTRA4, ZNF675, CRYBB2P1, RP11-44F14.1, RP11-286N22.8,
UPB1, TRAPPC2, HAP1, GFOD2, ABCC9, HYPK, AC156455.2, GPALPP1, ZNF445, GFI1B, DLEU1, TSEN2, IDO2, FRRS1L, AL136097.1, ZNF382, AC073065.3, RP5-1063M23.3, SHPRH, TCEANC2, NEK5, SLC5A5, MARVELD3, HELB, RILPL2,
BCL2L14, RP11-526A4.1, LA16C-431H6.6, CYB5R5, ARL17B, RBM28, GTF2IP7, RASEF, TMEM116, ZNF549, CYP3A5, PXMP4, RP1-76C18.1, NIBAN3, STRC, PDE6A, SLC25A16, ZBTB8A, TMEM105, SLC22A20P, F2RL3, MPLKIP, DRAXIN, MEFV, CEACAM22P,
CIITA, GOLGA8R, SLC28A2, TMEM52B, PROM2, PDE12, GSDMA, CTC-281F24.3, CCDC30, SLC60A2, DDX25, CATSPERB, TTC16, ATP9B, PRSS27, ITK, ZNF716, FAAP24, RNF125, NOPCHAP1, ZNF493, TCEANC, SLC26A8, RP11-124L9.2, OLA1P3,
WDR97, RPAP2, RP11-386I23.1, RNFT2, ZNF208, C12orf76, RP11-15G8.1, C2CD3, TTC7B, CHST6, FAM106A, RP11-455G16.1, SANBR, RP11-9J18.1, ZNF726, SLC37A2, CYP3A43, MTCO1P25, WHAMMP3, KCNMB1, SLC14A2, AP005901.1, GYG2P1, CYP2B7P, MS4A10,
XPNPEP3, AC016712.1, KCNG4, ARL11, TRIM73, ZNF8, HERC2P8, AL354822.1, WDR31, HERC2P5, EYS, RP11-809N15.3, FBXL18, ZNF620, ZNF562, RP11-169L17.3, AC008072.1, METTL8, SPATA6L, LPAL2, ZNF791, PNLIPRP1, SNX29P2, GSTO2, RP11-10O17.1,
PLEKHD1, ZNF557, ZKSCAN3, CDKL5, ZNF273, NRDE2, PSMG4, KLHL6, SHC4, CA6, AP3B2, LCN15, ADGRF1, TOGARAM2, BCAS3, ATP1A4, CCDC125, FBXW12, RP1L1, POU5F2, FSIP2, C4BPB, KIN, FRK, BEND2
